prospore membrane spindle pole body attachment site
Nakaseomyces glabratus CBS 138, Gene Ontology annotations

The region of the prospore membrane to which the spindle pole body (SPB) is anchored; the prospore membrane extends from the SPB attachment site to surround the spore nucleus.

Identifier: GO:0070057
Synonyms: forespore membrane SPB attachment site; forespore membrane spindle pole body attachment site; prospore membrane SPB attachment site
Parent terms: is a cellular anatomical structure; part of prospore membrane
Aspect: cellular component
Evidence codes: IEA electronic annotation

Genes annotated directly (1):
- CAGL0E06160g: located in, IEA
